# resistance to chemicals: decreased (caffeine) (part 1 of 3)

Organism: Saccharomyces cerevisiae S288C
Source: Saccharomyces Genome Database phenotype annotations

Genes whose perturbation gives this phenotype (801):
- AAT2: null, homozygous diploid, competitive growth PMID:16738548
- ABP1: null, systematic mutation set PMID:21179023
- ACE2 (DNA-binding transcription factor ACE2): null, systematic mutation set PMID:21179023
- ACK1: null, homozygous diploid, competitive growth PMID:16738548
- ADA2 (chromatin-binding transcription regulator ADA2): null, classical genetics PMID:18950642
- ADE12: null, homozygous diploid, systematic mutation set, moderate growth defect PMID:16729036
- ADK1: null, systematic mutation set, moderate sensitivity PMID:14661025; null, homozygous diploid, systematic mutation set, moderate growth defect PMID:16729036
- ADP1: null, heterozygous diploid, systematic mutation set PMID:14718172
- AGE2: null, systematic mutation set PMID:21179023
- AIM26: null, systematic mutation set, weak sensitivity PMID:14661025; null, homozygous diploid, systematic mutation set, moderate growth defect PMID:16729036; null, homozygous diploid, competitive growth PMID:16738548
- AIM3: null, systematic mutation set PMID:21179023
- AIM44: null, classical genetics PMID:21810245
- AIR1: null, systematic mutation set PMID:21179023
- AKR1: null, heterozygous diploid, systematic mutation set PMID:14718172; null, homozygous diploid, systematic mutation set, strong growth defect PMID:16729036
- ALF1: null, homozygous diploid, systematic mutation set, moderate growth defect PMID:16729036
- ALG11: null, classical genetics PMID:19929855
- ALG5: null, systematic mutation set PMID:21179023
- ALG6: null, homozygous diploid, systematic mutation set, moderate growth defect PMID:16729036; null, homozygous diploid, competitive growth PMID:16738548; null, systematic mutation set PMID:21179023
- ALG9: unspecified, classical genetics, hypersensitive PMID:9335584; null, classical genetics, sensitive at low density; 6 mM caffeine is required at high density; rescued by 1M sorbitol PMID:15020461
- ANP1: null, systematic mutation set, moderate sensitivity PMID:14661025
- APJ1: null, classical genetics PMID:22851130
- APL5: null, homozygous diploid, competitive growth PMID:16738548; null, systematic mutation set PMID:21179023
- APL6: null, homozygous diploid, competitive growth PMID:16738548; null, systematic mutation set PMID:21179023
- APM3: null, homozygous diploid, competitive growth PMID:16738548
- APM4: null, systematic mutation set PMID:21179023
- APN1: null, homozygous diploid, systematic mutation set, moderate growth defect PMID:16729036
- APN2: null, heterozygous diploid, systematic mutation set PMID:14718172
- APQ12: null, systematic mutation set PMID:21179023
- APQ13: null, homozygous diploid, systematic mutation set, moderate growth defect PMID:16729036
- APS3 (Aps3p): null, homozygous diploid, competitive growth PMID:16738548
- ARC18: null, systematic mutation set PMID:21179023
- ARD1: null, systematic mutation set, moderate sensitivity PMID:14661025; null, homozygous diploid, systematic mutation set, moderate growth defect PMID:16729036; null, homozygous diploid, competitive growth PMID:16738548
- ARE2: null, classical genetics, sensitivity rescued by addition of sorbitol PMID:18628907
- ARF1: null, classical genetics PMID:20043226
- ARI1: null, systematic mutation set, weak sensitivity PMID:14661025
- ARL1: null, systematic mutation set, weak sensitivity PMID:14661025; null, classical genetics PMID:15184059; null, systematic mutation set PMID:21179023
- ARL3: null, systematic mutation set PMID:21179023
- ARO2: null, homozygous diploid, competitive growth PMID:16738548
- ARP1: null, homozygous diploid, competitive growth PMID:16738548; null, systematic mutation set PMID:21179023
- ARP5: null, homozygous diploid, systematic mutation set, strong growth defect PMID:16729036
- ARP6: null, systematic mutation set, weak sensitivity PMID:14661025; null, homozygous diploid, systematic mutation set, moderate growth defect PMID:16729036
- ARP8: null, systematic mutation set PMID:21179023
- ARV1: null, systematic mutation set PMID:21179023
- ASC1: null, classical genetics PMID:16362369
- ASE1 (Ase1p): null, systematic mutation set PMID:21179023
- ASF1: null, homozygous diploid, systematic mutation set, moderate growth defect PMID:16729036
- ATG11: null, systematic mutation set, moderate sensitivity PMID:14661025
- ATG15: null, homozygous diploid, systematic mutation set, moderate growth defect PMID:16729036; null, homozygous diploid, competitive growth PMID:16738548
- ATG8: null, heterozygous diploid, systematic mutation set PMID:14718172
- ATG9: null, classical genetics, sensitivity rescued by addition of sorbitol PMID:18628907
- ATS1: null, classical genetics PMID:11994165; conditional, classical genetics PMID:18466297; null, classical genetics PMID:18466297
- AVL9 (Avl9p): null, homozygous diploid, competitive growth PMID:16738548
- AVT2: null, systematic mutation set PMID:21179023
- AVT5: null, systematic mutation set, weak sensitivity PMID:14661025
- AZF1: null, classical genetics, glycerol-lactate, decreased resistance to caffeine limited to cells grown on poor carbon sources PMID:16467472
- BBC1: null, homozygous diploid, competitive growth PMID:16738548
- BCK1: null, systematic mutation set, strong sensitivity PMID:14661025; null, homozygous diploid PMID:16380504; null, homozygous diploid, systematic mutation set, strong growth defect PMID:16729036; 2 more
- BDF1 (chromatin-binding protein BDF1): null, homozygous diploid, systematic mutation set, strong growth defect PMID:16729036
- BEM1: null, systematic mutation set, moderate sensitivity PMID:14661025
- BEM2: null, systematic mutation set, moderate sensitivity PMID:14661025; null, systematic mutation set PMID:21179023
- BEM3: null, homozygous diploid, systematic mutation set, moderate growth defect PMID:16729036; null, homozygous diploid, competitive growth PMID:16738548; null, systematic mutation set PMID:21179023
- BFA1 (Bfa1p): null, systematic mutation set PMID:21179023
- BFR1: null, systematic mutation set, weak sensitivity PMID:14661025
- BIK1: null, systematic mutation set PMID:21179023
- BIM1: reduction of function, systematic mutation set PMID:34663920
- BIT61: null, large-scale survey PMID:10407277
- BLM10: null, systematic mutation set PMID:21179023
- BMH1: null, systematic mutation set, weak sensitivity PMID:14661025; null, systematic mutation set PMID:21179023
- BNI1: null, homozygous diploid, systematic mutation set, moderate growth defect PMID:16729036
- BNI5: null, classical genetics, sensitivity rescued by addition of sorbitol PMID:18628907
- BNR1: null, systematic mutation set PMID:21179023
- BOI1: null, systematic mutation set PMID:21179023
- BRE5: null, systematic mutation set, moderate sensitivity PMID:14661025; null, homozygous diploid, systematic mutation set, strong growth defect PMID:16729036; null, homozygous diploid, competitive growth PMID:16738548; 1 more
- BRO1: conditional, classical genetics, permissive temperature (30°C) PMID:8649366; null, classical genetics, permissive temperature (30°C) PMID:8649366; null, homozygous diploid, systematic mutation set, strong growth defect PMID:16729036; 1 more
- BSC1: null, homozygous diploid, competitive growth PMID:16738548
- BUB1: null, systematic mutation set, weak sensitivity PMID:14661025
- BUB2: null, systematic mutation set PMID:21179023
- BUB3: null, systematic mutation set PMID:21179023
- BUD14: null, systematic mutation set PMID:21179023
- BUD25: null, systematic mutation set, moderate sensitivity PMID:14661025
- BUD27: null, homozygous diploid, systematic mutation set, moderate growth defect PMID:16729036
- BUD32: null, classical genetics PMID:20043226
- BUD6: null, classical genetics PMID:16362369; null, systematic mutation set PMID:21179023
- BUD8: null, heterozygous diploid, systematic mutation set PMID:14718172
- BUD9: null, systematic mutation set, weak sensitivity PMID:14661025
- BUL1 (ubiquitin-ubiquitin ligase BUL1): null, homozygous diploid, competitive growth PMID:16738548; null, systematic mutation set PMID:21179023
- BUR2: null, systematic mutation set, weak sensitivity PMID:14661025
- CAF40: null, systematic mutation set, weak sensitivity PMID:14661025; null, classical genetics, sensitivity rescued by addition of sorbitol PMID:18628907; null, systematic mutation set PMID:21179023
- CAJ1: null, systematic mutation set PMID:21179023
- CBC2 (nuclear cap-binding protein subunit CBC2): null, homozygous diploid, systematic mutation set, moderate growth defect PMID:16729036
- CCH1: null, systematic mutation set PMID:21179023
- CCR4 (CCR4-NOT core exoribonuclease subunit CCR4): null, classical genetics PMID:12395202; null, classical genetics, elevated temperature (38°C) PMID:12395202; null, classical genetics, elevated temperature (38°C) | sorbitol (1 M) PMID:12395202; 3 more
- CCZ1: null, classical genetics PMID:10407278; null, classical genetics PMID:11069774; null, systematic mutation set, weak sensitivity PMID:14661025; 2 more
- CDC37: reduction of function, classical genetics PMID:40902971
- CDC40: null, systematic mutation set, strong sensitivity PMID:14661025; null, homozygous diploid, systematic mutation set, moderate growth defect PMID:16729036
- CDC50 (aminophospholipid translocase regulatory protein CDC50): null, systematic mutation set, weak sensitivity PMID:14661025; null, homozygous diploid, systematic mutation set, moderate growth defect PMID:16729036
- CDC73: null, classical genetics PMID:12395202; null, classical genetics, elevated temperature (38°C) PMID:12395202; null, classical genetics, elevated temperature (38°C) | sorbitol (1 M) PMID:12395202; 3 more
- CDH1: null, classical genetics PMID:19713762
- CEG1: conditional, classical genetics, permissive temperature (30°C) PMID:15226422
- CGR1: null, systematic mutation set PMID:21179023
- CHC1: null, classical genetics PMID:20043226
- CHD1: null, systematic mutation set PMID:21179023; reduction of function, systematic mutation set PMID:34663920
- CHL1: reduction of function, systematic mutation set PMID:34663920
- CHL4: null, systematic mutation set PMID:21179023
- CHO2: null, systematic mutation set PMID:21179023
- CHS3: null, classical genetics PMID:15104597; null, homozygous diploid, competitive growth PMID:16738548
- CHS5: null, homozygous diploid, systematic mutation set, moderate growth defect PMID:16729036; null, systematic mutation set PMID:21179023
- CHS6: null, homozygous diploid, systematic mutation set, moderate growth defect PMID:16729036; null, homozygous diploid, competitive growth PMID:16738548; null, systematic mutation set PMID:21179023
- CHS7: null, homozygous diploid, systematic mutation set, moderate growth defect PMID:16729036; null, homozygous diploid, competitive growth PMID:16738548; null, systematic mutation set PMID:21179023
- CIN8: null, classical genetics PMID:16362369; null, homozygous diploid, competitive growth PMID:16738548
- CIS3: null, classical genetics PMID:18278564
- CKA1: null, systematic mutation set PMID:21179023
- CKB1: null, homozygous diploid, systematic mutation set, moderate growth defect PMID:16729036; null, homozygous diploid, competitive growth PMID:16738548
- CKB2: null, systematic mutation set PMID:21179023
- CLA4: null, systematic mutation set PMID:21179023
- CLB2: null, homozygous diploid, competitive growth PMID:16738548; overexpression, classical genetics PMID:19713762; null, systematic mutation set PMID:21179023
- CLB5: null, homozygous diploid, systematic mutation set, strong growth defect PMID:16729036; null, homozygous diploid, competitive growth PMID:16738548; null, systematic mutation set PMID:21179023
- CLC1: null, systematic mutation set, strong sensitivity PMID:14661025; null, homozygous diploid, systematic mutation set, moderate growth defect PMID:16729036
- CMP2: null, systematic mutation set PMID:21179023
- CNB1: null, systematic mutation set PMID:21179023
- COG5: null, systematic mutation set PMID:21179023
- COG8 (Golgi transport complex subunit COG8): null, systematic mutation set PMID:21179023
- CRZ1: null, systematic mutation set PMID:21179023
- CSA1: null, systematic mutation set PMID:21179023
- CSE2: null, systematic mutation set PMID:21179023
- CSG2: null, systematic mutation set PMID:21179023
- CTF4: null, systematic mutation set PMID:21179023
- CTK3: null, homozygous diploid, systematic mutation set, moderate growth defect PMID:16729036
- CTP1: null, homozygous diploid, competitive growth PMID:16738548
- CTR9: null, classical genetics PMID:12395202; null, classical genetics, elevated temperature (38°C) PMID:12395202; null, classical genetics, elevated temperature (38°C) | sorbitol (1 M) PMID:12395202; 1 more
- CWP2: unspecified, classical genetics, hypersensitive PMID:9335584
- CYK3: null, systematic mutation set PMID:21179023
- DBF2: null, systematic mutation set, moderate sensitivity PMID:14661025
- DCG1: unspecified, classical genetics, hypersensitive PMID:9335584
- DEF1: null, systematic mutation set, moderate sensitivity PMID:14661025
- DEG1: null, systematic mutation set, moderate sensitivity PMID:14661025; null, homozygous diploid, systematic mutation set, moderate growth defect PMID:16729036; null, systematic mutation set PMID:21179023
- DGK1: null, heterozygous diploid, systematic mutation set PMID:14718172; null, systematic mutation set PMID:21179023
- DHH1: null, homozygous diploid, systematic mutation set, moderate growth defect PMID:16729036; null, classical genetics PMID:20043226
- DIA4: null, homozygous diploid, systematic mutation set, moderate growth defect PMID:16729036
- DID4: null, systematic mutation set, weak sensitivity PMID:14661025; null, homozygous diploid, systematic mutation set, moderate growth defect PMID:16729036; null, classical genetics PMID:18806212
- DIS3: conditional, classical genetics, permissive temperature (30°C), hypersensitive; growth significantly restored by addition of 1M sorbitol PMID:33439673
- DOA1: null, homozygous diploid, systematic mutation set, strong growth defect PMID:16729036; null, homozygous diploid, competitive growth PMID:16738548
- DOA4: null, systematic mutation set, moderate sensitivity PMID:14661025; null, homozygous diploid, systematic mutation set, strong growth defect PMID:16729036
- DPB4: null, systematic mutation set PMID:21179023
- DPH2: null, systematic mutation set, weak sensitivity PMID:14661025
- DPH5: null, heterozygous diploid, systematic mutation set PMID:14718172
- DRS2: null, homozygous diploid, systematic mutation set, strong growth defect PMID:16729036; null, classical genetics PMID:20043226
- DSE1: null, homozygous diploid PMID:11309124
- DST1: null, systematic mutation set PMID:21179023
- DUN1: null, homozygous diploid, competitive growth PMID:16738548
- DXO1: null, heterozygous diploid, systematic mutation set PMID:14718172
- DYN2: null, systematic mutation set PMID:21179023
- EAF1: null, homozygous diploid, systematic mutation set, moderate growth defect PMID:16729036; null, systematic mutation set PMID:21179023
- EAF3: null, systematic mutation set PMID:21179023
- EAF6: null, systematic mutation set PMID:21179023
- ECM13: unspecified, classical genetics, hypersensitive PMID:9335584
- ECM2: unspecified, classical genetics, hypersensitive PMID:9335584
- ECM22: null, classical genetics PMID:11353088; reduction of function, systematic mutation set PMID:34663920
- ECM23: null, heterozygous diploid, systematic mutation set PMID:14718172
- ECM33: null, classical genetics, sensitivity rescued by addition of sorbitol PMID:18628907
- ECM5: unspecified, classical genetics, hypersensitive PMID:9335584
- ECM8: null, systematic mutation set, strong sensitivity PMID:14661025
- EDE1: null, large-scale survey PMID:10407277; null, systematic mutation set, moderate sensitivity PMID:14661025; null, homozygous diploid, systematic mutation set, strong growth defect PMID:16729036; 2 more
- EFT2: reduction of function, systematic mutation set PMID:34663920
- ELM1: null, homozygous diploid, systematic mutation set, strong growth defect PMID:16729036; null, homozygous diploid, competitive growth PMID:16738548; null, systematic mutation set PMID:21179023
- ELO2 (fatty acid elongase ELO2): reduction of function, systematic mutation set PMID:34663920
- ELO3: null, homozygous diploid, systematic mutation set, strong growth defect PMID:16729036
- ELP2: null, classical genetics PMID:11296232; null, homozygous diploid, systematic mutation set, moderate growth defect PMID:16729036; null, classical genetics, sensitivity rescued by addition of sorbitol PMID:18628907
- ELP3 (Elongator subunit ELP3): null, classical genetics PMID:11296232; null, classical genetics PMID:15104597; null, homozygous diploid, systematic mutation set, moderate growth defect PMID:16729036; 2 more
- EMW1: conditional, classical genetics, permissive temperature (30°C), osmoremedial defect; relieved by addition of 1M sorbitol PMID:21273246
- END3: null, homozygous diploid, competitive growth PMID:16738548
- ENV7: null, heterozygous diploid, systematic mutation set PMID:14718172
- ENV9: null, classical genetics PMID:21912603
- EOS1: null, homozygous diploid, systematic mutation set, strong growth defect PMID:16729036; null, systematic mutation set PMID:21179023
- EPO1: null, homozygous diploid, competitive growth PMID:16738548
- ERG2: null, systematic mutation set PMID:21179023
- ERG28: null, systematic mutation set, weak sensitivity PMID:14661025
- ERG3: null, homozygous diploid, systematic mutation set, moderate growth defect PMID:16729036; null, systematic mutation set PMID:21179023
- ERG6: reduction of function, systematic mutation set PMID:34663920
- ERV14: null, systematic mutation set PMID:21179023
- ESC1: null, systematic mutation set PMID:21179023
- ESC2: null, systematic mutation set PMID:21179023
- ESF1 (pre-rRNA-processing protein ESF1): null, heterozygous diploid, systematic mutation set PMID:14718172
- EST1: null, systematic mutation set PMID:21179023
- FAB1: null, systematic mutation set, moderate sensitivity PMID:14661025
- FAR1: null, systematic mutation set PMID:21179023
- FEN2: null, classical genetics, sensitive at both low and high density; rescued by 1M sorbitol PMID:15020461; null, homozygous diploid, systematic mutation set, moderate growth defect PMID:16729036
- FES1 (Hsp70 nucleotide exchange factor FES1): null, classical genetics PMID:21810245
- FET5: null, heterozygous diploid, systematic mutation set PMID:14718172
- FIG4: null, homozygous diploid, systematic mutation set, moderate growth defect PMID:16729036; null, homozygous diploid, competitive growth PMID:16738548; null, classical genetics, sensitivity rescued by addition of sorbitol PMID:18628907
- FIR1: null, systematic mutation set PMID:21179023
- FPS1: null, homozygous diploid, systematic mutation set, moderate growth defect PMID:16729036
- FRK1: null, heterozygous diploid, systematic mutation set PMID:14718172
- FYV6: null, systematic mutation set, moderate sensitivity PMID:14661025
- FYV7: null, systematic mutation set, weak sensitivity PMID:14661025
- GAL11: null, heterozygous diploid, systematic mutation set PMID:14718172
- GAS1 (1,3-beta-glucanosyltransferase GAS1): null, homozygous diploid, systematic mutation set, moderate growth defect PMID:16729036; null, systematic mutation set PMID:21179023
- GCN20: null, systematic mutation set PMID:21179023
- GCN5: null, classical genetics, SC | low nitrogen PMID:32832935
- GCR2: null, systematic mutation set, moderate sensitivity PMID:14661025; null, homozygous diploid, systematic mutation set, moderate growth defect PMID:16729036
- GDA1: null, systematic mutation set PMID:21179023
- GDS1: null, systematic mutation set PMID:21179023
- GET1 (GET complex subunit GET1): null, systematic mutation set PMID:21179023
- GGA1: null, systematic mutation set PMID:21179023
- GIM4: null, systematic mutation set PMID:21179023
- GIM5: null, homozygous diploid, systematic mutation set, moderate growth defect PMID:16729036; null, systematic mutation set PMID:21179023
- GND1: null, homozygous diploid, systematic mutation set, moderate growth defect PMID:16729036
- GOS1: null, systematic mutation set PMID:21179023
- GPH1: null, systematic mutation set, moderate sensitivity PMID:14661025
- GPI10: conditional, classical genetics, permissive temperature (33°C) PMID:25625920
- GPI14: null, classical genetics, sensitivity rescued by addition of sorbitol PMID:18628907
- GPN3: null, heterozygous diploid, systematic mutation set PMID:14718172
- GTR1: null, systematic mutation set, strong sensitivity PMID:14661025; null, homozygous diploid, systematic mutation set, strong growth defect PMID:16729036; null, homozygous diploid, competitive growth PMID:16738548; 3 more
- GTR2: null, systematic mutation set, strong sensitivity PMID:14661025; null, homozygous diploid, systematic mutation set, moderate growth defect PMID:16729036; null, homozygous diploid, competitive growth PMID:16738548; 2 more
- GUP1: null, classical genetics, caffeine sensitivity partially rescued with the addition of 0.5 M sorbitol PMID:17042752; null, classical genetics, increased sensitivity suppressed by osmotic stabilization with 1M sorbitol; a Δgup1 Δpil1 double mut PMID:33355361
- GYP1: null, systematic mutation set PMID:21179023
- HAB1: null, homozygous diploid, systematic mutation set, moderate growth defect PMID:16729036
- HAL1: null, systematic mutation set PMID:21179023
- HAL5 (protein kinase HAL5): null, systematic mutation set PMID:21179023
- HAT1: null, systematic mutation set PMID:21179023
- HBT1 (Hbt1p): null, systematic mutation set PMID:21179023
- HCR1: null, systematic mutation set PMID:21179023
- HEM25: null, homozygous diploid, competitive growth PMID:16738548
- HHF2: reduction of function, classical genetics, YPD, MATa his4-912∂ lys2-128∂ ura3-52 leu2∆1 his3∆200 trp1∆63 hht1- hhf1∆::LEU2 hht2-hhf2∆::HIS3 [pHHT1-H PMID:32245891
- HHT2 (histone H3): conditional, classical genetics, permissive temperature (30°C), experiments were done in an hht1 hhf1 null mutant background to reveal hht2 mutant phenotypes PMID:25711831
- HHY1: null, systematic mutation set, moderate sensitivity PMID:14661025; null, heterozygous diploid, systematic mutation set PMID:14718172; null, classical genetics PMID:20043226
- HIR1: null, systematic mutation set PMID:21179023
- HMO1: null, systematic mutation set, weak sensitivity PMID:14661025
- HMX1: null, heterozygous diploid, systematic mutation set PMID:14718172
- HOC1: null, homozygous diploid, competitive growth PMID:16738548
- HOF1: null, homozygous diploid, systematic mutation set, moderate growth defect PMID:16729036
- HOG1: null, systematic mutation set PMID:21179023
- HOM3 (aspartate kinase): null, systematic mutation set PMID:21179023
- HOS2: null, systematic mutation set PMID:21179023
- HOS4: null, systematic mutation set PMID:21179023
- HPR1: null, classical genetics, elevated temperature (38°C) PMID:12395202; null, classical genetics, elevated temperature (38°C) | sorbitol (1 M) PMID:12395202; null, classical genetics, sorbitol (1 M) PMID:12395202; 1 more
- HRQ1: null, classical genetics, mild sensitivity at high dose PMID:33115721; reduction of function, classical genetics, supersensitive relative to wt PMID:33115721
- HRR25: conditional, classical genetics, permissive temperature (30°C) PMID:12756531; reduction of function, classical genetics, significant growth defect at 5.0 and a greater defect at 10 mM caffeine PMID:39858641
- HSE1: null, classical genetics PMID:21360731
- HSL1: overexpression, classical genetics PMID:19713762; null, systematic mutation set PMID:21179023
- HSL7: null, classical genetics PMID:10407278; null, classical genetics, sensitivity rescued by addition of sorbitol PMID:18628907
- HSP12: null, classical genetics PMID:14570591
- HSP78: null, heterozygous diploid, systematic mutation set PMID:14718172
- HSP82: null, heterozygous diploid, systematic mutation set PMID:14718172
- HTA1: null, homozygous diploid, systematic mutation set, strong growth defect PMID:16729036; null, homozygous diploid, competitive growth PMID:16738548
- HTL1: null, homozygous diploid, systematic mutation set, moderate growth defect PMID:16729036
- HTZ1: null, homozygous diploid, systematic mutation set, moderate growth defect PMID:16729036
- HUL5: null, homozygous diploid, competitive growth PMID:16738548
- IES6: null, homozygous diploid, systematic mutation set, strong growth defect PMID:16729036
- IKI1: null, classical genetics PMID:11296232
- IKI3: null, classical genetics PMID:11296232
- ILM1: null, homozygous diploid, systematic mutation set, moderate growth defect PMID:16729036; null, classical genetics, hypersensitive; growth markedly inhibited compared to wild-type on caffeine PMID:42540202
- IMP21: unspecified, classical genetics, hypersensitive PMID:9335584
- INM2: null, heterozygous diploid, systematic mutation set PMID:14718172
- INO4: null, systematic mutation set PMID:21179023
- INP52: null, systematic mutation set PMID:21179023
- IOC2: null, systematic mutation set PMID:21179023
- IOC3: null, systematic mutation set PMID:21179023
- IPK1: null, systematic mutation set PMID:21179023
- IRA2: null, homozygous diploid, competitive growth PMID:16738548
- IRS4: null, systematic mutation set PMID:21179023
- ISC1: null, systematic mutation set PMID:21179023
- IST3 (U2 snRNP complex subunit IST3): null, systematic mutation set PMID:21179023
- ISW1: null, systematic mutation set PMID:21179023
- ITC1: null, systematic mutation set PMID:21179023
- JIP3: null, homozygous diploid, competitive growth PMID:16738548
- JJJ3: null, homozygous diploid, systematic mutation set, moderate growth defect PMID:16729036; null, classical genetics PMID:22851130
- JNM1: null, homozygous diploid, competitive growth PMID:16738548
- KAP120: null, heterozygous diploid, systematic mutation set PMID:14718172
- KAP95: null, heterozygous diploid, systematic mutation set PMID:14718172
- KAR3: null, systematic mutation set PMID:21179023
- KCS1: null, classical genetics PMID:11956213
- KEL1: null, systematic mutation set PMID:21179023
- KEX2: null, systematic mutation set PMID:21179023
- KIN1: reduction of function, systematic mutation set PMID:34663920
- KOG1 (ubiquitin-binding TORC1 subunit KOG1): null, heterozygous diploid, systematic mutation set PMID:14718172; null, heterozygous diploid PMID:16923813; null, heterozygous diploid, systematic mutation set PMID:24360837
- KRE28 (Kre28p): null, homozygous diploid, systematic mutation set, moderate growth defect PMID:16729036
- KRE6: null, systematic mutation set, weak sensitivity PMID:14661025

Parent terms: is a resistance to chemicals: decreased
